Set: HCC1937
Species: Homo sapiens
Database: Harmonizome dataset GDSC Cell Line Gene Expression Profiles
Set type: cell line
Association: gene-cell line associations by differential expression of gene across cell lines
Measurement: gene expression by microarray

High expression (166):
KLK5, ZNF304, SHARPIN, CCT6B, ZNF134, ZNF623, ZNF544, CSRP3, SIRT5, KLK7, KRT16, KLK8, JRK, KRT9, RNF31, RAB5A, SCGB1A1, MAP3K13, PSME3IP1, ZNF551, ZNF419, PDCD6, RARRES1, CIZ1, MEAK7,
ZNF274, GMPS, SENP5, IRF9, GDPD3, DRC4, ZNF264, SCRIB, CHMP1A, LTB4R, LRRC14, ZNF16, PNPLA4, ZNF7, EIF2AK1, ZNF137P, GIPC1, ZNF688, ZNF211, OPA1, PSMF1, ACE2, ABRAXAS2, ADAT1, ADGRL1,
ZNF34, AOC2, MYH14, COQ10B, PYCR3, LY6E, UFL1, OASL, PTK2, EHHADH, PCK2, COQ4, OFD1, BCL2L2, ANPEP, ACAP2, ALPG, MIA2, NSUN7, DMAC2L, ZNF606, GOSR1, PI3, MUC16, IPPK,
SULT2B1, ASAP3, ZNF331, PAQR6, NEK2, RAD23A, RTP4, PIK3R3, MGMT, HERC6, RBM12B, ZC3H3, ZSCAN5A, ZNF629, CYP4B1, POU2F3, WIZ, PLVAP, DVL3, TBCCD1, DHRS1, CRABP2, KRT10, GFOD1, ATP13A3,
CSNK1A1, CYC1, PITX1, ALPP, CYP11A1, MLF2, MTRR, APOBEC3A, ARF6, RNF114, ALDH3B2, SPOCK2, ZNF768, NANS, TENT4A, FBP1, SHC3, NOD2, KLK10, TMPRSS3, SLC39A4, TRIM17, CHMP4A, KIAA0485, RAP2B,
IER2, ZFTRAF1, BAG5, N4BP1, INVS, COG4, NUBPL, CTBP2, TGM1, UBXN7, TDRD12, VGLL1, PRPF31, FOXJ2, EMC8, PRKACA, PPP4C, TAF2, UBE3C, DMC1, KLHL3, CALML5, ZNF324B, KLK6, AKAP3,
TMEM39A, CHD9, GABRE, NUSAP1, PTGIS, HES1, IMPACT, PLSCR1, LXN, EPS8L1, PHF2, VPS35, ZNF8, RASSF3, AP3S2, STX16

Low expression (159):
GLUD1 SHLD2 GSTP1 GRIP2 RPL17 MINPP1 PIK3C3 PWP2 NUCLEOLIN ATP5F1A VPS26C GLUD2 DAPK3 ADH5 TXNL4A SYT11 TM2D3 STRN TSNAXIP1 IPO7 RCBTB1 USP32 CTR9 PSMD4 CXXC1
THG1L KPNA3 BCAP29 ARAF XRCC5 CERS2 RPS3 CISD1 ZBED4 METAP1 SCAMP3 SEC23IP STK25 AGAP1 LYRM4 OR7E24 MMS19 PPIA P4HA1 PSMB4 LINS1 TMEM35A PIWIL1 MRPS11 CNDP2
TRPM3 HSD11B1 ACSL4 EIF3A LEF1 CNTFR FGF22 TNC CHCHD3 IMP3 RPL10 PHEX FEV OR7C2 MAPK8 E2F8 FZD8 TCN1 PGK1 TGFB2 LMOD1 DISC1 DYNC1LI1 NT5C CLDN10
LSS CLIC2 KCNQ3 COX7A2L ETS1 STX2 GIGYF2 DAZAP2 NEK3 PFDN5 TTTY15 LDHA RPS13 HPS6 CHST2 PCDHA10 HSD17B11 IDE RPLP2 EIF3F ATP7B ERGIC3 COL2A1 PSMG1 PLEKHA2
RPL3L RPL15 CST3 RNF115 ZDHHC17 SMAD2 GRIK3 RANGRF OR2S2 ESD ELMO1 MRPL23 FECH CD248 NLRP3 ARL3 CDH12 CTBP1 KCNA4 MTERF4 CTNNB1 MYT1 IRF7 SMYD3 SLCO1C1
HINT1 CEP290 MAEA PCDH11Y RPL7A LNPEP PIAS2 HTR2B CERT1 PAPSS1 TRIP12 P2RX3 NRXN2 PIGN FNDC3A RSAD1 WASHC4 RPL38 PRP4K RRP8 CAPN9 RAMP1 ZNF277 NUP98 EEF1A1
HDC MAPRE2 IL26 TBX21 IGBP1 SKP1 ATP1A3 MSH4 EEF1B2
